Set: PFKFB1
Species: Homo sapiens
Database: Harmonizome dataset Pathway Commons Protein-Protein Interactions
Description: 6-phosphofructo-2-kinase/fructose-2,6-biphosphatase 1. This gene encodes a member of the family of bifunctional 6-phosphofructo-2-kinase:fructose-2,6-biphosphatase enzymes. The enzyme forms a homodimer that catalyzes both the synthesis and degradation of fructose-2,6-biphosphate using independent catalytic domains. Fructose-2,6-biphosphate is an activator of the glycolysis pathway and an inhibitor of the gluconeogenesis pathway. Consequently, regulating fructose-2,6-biphosphate levels through the activity of this enzyme is thought to regulate glucose homeostasis. Multiple alternatively spliced transcript variants have been found for this gene. [provided by RefSeq, Nov 2012] (NCBI Entrez Gene Database, 5207)
Link: http://www.ncbi.nlm.nih.gov/gene/5207
Set type: interacting protein
Association: protein-protein associations from low-throughput or high-throughput protein-protein interaction data
Measurement: association by data aggregation

Genes (15):
AKT1, APP, GCK, GCKR, MAPK3, PASK, PPP2CA, PPP2CB, PPP2R1A, PPP2R1B, PPP2R5D, PRKACA, PRKACB, PRKACG, PRKCA
